Organism: Homo sapiens
Source: Human Phenotype Ontology gene annotations

Genes in whose patients this phenotype was looked for and not seen (2):
- COPZ1 : severe congenital neutropenia 12 (OMIM:621439, 0/2)
- RBSN (rabenosyn, RAB effector): congenital myelofibrosis with anemia, neutropenia, developmental delay, and ocular abnormalities (OMIM:620939, 0/3)

Further genes annotated to more specific terms (27):
AK2, ARPC5, CARD11, CLPB, COPZ1, DDX41, ELANE, FLT3LG, G6PC3, GATA2, GFI1, IKBKB, IRF8, NRAS, OTULIN, PIK3CD, PIK3CG, RAC2, RC3H1, SEC61A1, SRP19, SRP68, TAFAZZIN, TCIRG1, TMEM63B,
WAS, ZNFX1

Phenotype: Abnormal monocyte count
Abnormal increase or decrease of total monocytes, or their phenotype, in the blood, compared to a reference range for a given sex and age-group, measured ex vivo.
Identifier: HP:0012310
Synonyms: Abnormal monocyte number
Parent terms: is a Abnormal leukocyte count; is a Abnormal monocyte morphology
Child terms with annotated genes: Increased total monocyte count (18); Decreased total monocyte count (9)
